Organism: Homo sapiens
Source: Human Protein Atlas

Genes (64):
ACTA1 ACTA2 ACTC1 ACTG2 CALD1 CASQ1 CASQ2 DES DST LRRC39 MB MUSK MYBPC1 MYBPC2 MYBPC3 MYBPH MYH1 MYH11 MYH13 MYH15 MYH2 MYH3 MYH4 MYH6 MYH7
MYH7B MYH8 MYL1 MYL11 MYL12A MYL12B MYL2 MYL3 MYL4 MYL5 MYL6 MYL6B MYL7 MYL9 MYOM1 MYOM2 MYOT NEB OBSCN PHKA1 PHKG1 PVALB SMTNL1 SYNPO2 TAGLN
TNNC1 TNNC2 TNNI1 TNNI2 TNNI3 TNNT1 TNNT2 TNNT3 TPM1 TPM2 TPM3 TPM4 TRIM55 TRIM63

Gene class: Muscle protein
